galactose transmembrane transporter activity
Rattus norvegicus, Gene Ontology annotations

Enables the transfer of galactose from one side of a membrane to the other. D-galactose is widely distributed in combined form in plants, animals and microorganisms as a constituent of oligo- and polysaccharides; it also occurs in galactolipids and as its glucoside in lactose and melibiose.

Identifier: GO:0005354
Parent terms: is a hexose transmembrane transporter activity
Child terms with annotated genes: galactose:sodium symporter activity (1); galactose:proton symporter activity (1)
Aspect: molecular function
Evidence codes: ISO sequence orthology; ISS sequence or structural similarity

Genes annotated directly (2):
- Slc2a2 (solute carrier family 2 member 2): enables, ISS; ISO
- Slc2a3 (solute carrier family 2 member 3): enables, ISS; ISO

Further genes annotated to more specific terms (2):
- Slc45a1 (solute carrier family 45, member 1)
- Slc5a1 (solute carrier family 5 member 1)
